Organism: Homo sapiens
Source: MSigDB 2026.2.Hs, Human Phenotype Ontology

Members (23):
ATRX, STING1, CBS, ACTA2, USP8, NR3C1, RECQL, USP48, KDM6B, ATR, NOS3, POLE, MYH11, PDSS1, NOTCH3, HLA-DRB1, CDH23, BRAF, APOLD1, BTNL2, ADA2, TP53, GUCY1A1

Gene list: HP_LIVEDO
Livedo. A reddish-blue mottled condition of skin caused by inflammation of the cutaneous blood vessels. [PMID:17143977]
Exact source: HP:0033832
